Organism: Homo sapiens
Source: Gene Ontology annotations
Aspect: biological process
Evidence codes: IBA biological aspect of ancestor; IDA direct assay; IEA electronic annotation; IMP mutant phenotype; ISS sequence or structural similarity; NAS non-traceable author statement

Genes annotated directly (25):
- RXRA (retinoid X receptor alpha): involved in, NAS PMID:27184385
- KL (klotho): involved in, IMP PMID:12110410
- BMPR1A (bone morphogenetic protein receptor type 1A): involved in, IMP PMID:18436533; IEA
- BMPR1B (bone morphogenetic protein receptor type 1B): involved in, IMP PMID:18436533; IEA
- BMP7 (bone morphogenetic protein 7): involved in, IDA PMID:18436533
- NELL1 (neural EGFL like 1): involved in, IDA PMID:21723284
- VDR (vitamin D receptor): involved in, NAS PMID:27184385
- WNT4 (Wnt family member 4): involved in, IDA PMID:17720811
- CCN1 (cellular communication network factor 1): involved in, IDA PMID:20675382
- RXRB (retinoid X receptor beta): involved in, NAS PMID:27184385
- ACVR1 (activin A receptor type 1): involved in, IMP PMID:18436533
- TFAP2A (transcription factor AP-2 alpha): involved in, IDA PMID:19578371
- ANO6 (anoctamin 6): involved in, IMP (occurs in osteoblast) PMID:25589784; IEA
- BMP6 (bone morphogenetic protein 6): involved in, IDA PMID:18436533
- BMP2 (bone morphogenetic protein 2): involved in, IDA PMID:18436533; IDA (occurs in preosteoblast) PMID:20576608; IEA
- TMEM119 (transmembrane protein 119): involved in, IDA PMID:20025746; IBA; IEA
- ATRAID (all-trans retinoic acid induced differentiation factor): involved in, IDA PMID:21723284
- SLC8A1 (solute carrier family 8 member A1): involved in, IMP (occurs in osteoblast) PMID:25589784
- GPM6B (glycoprotein M6B): involved in, IMP PMID:21638316
- BMP4 (bone morphogenetic protein 4): acts upstream of or within, IDA PMID:14749725 | involved in, IDA PMID:14749725; IDA PMID:18436533; IEA
- BMPR2 (bone morphogenetic protein receptor type 2): involved in, IMP PMID:18436533
- ACVR2A (activin A receptor type 2A): involved in, IMP PMID:18436533; IEA
- ACVR2B (activin A receptor type 2B): involved in, IMP PMID:18436533; IEA
- SMAD3 (SMAD family member 3): involved in, IEA
- PTH (parathyroid hormone): involved in, IDA PMID:17696759; IBA; IEA

Genes annotated directly: involved in, ISS; IEA (9):
ALOX5, OSR1, ISG15, ATP2B1, SLC20A2, PKDCC, FBN2, PTN, FZD9

Genes annotated directly: involved in, ISS (5):
ADGRV1 MEF2C OSR2 P2RX7 TENT5A

Complexes and other annotated entities (2):
- RXRalpha-VDR nuclear hormone receptor complex: involved in, NAS PMID:27184385
- RXRbeta-VDR nuclear hormone receptor complex: involved in, NAS PMID:27184385

Further genes annotated to more specific terms (2):
LTF, ACTN3

GO term: positive regulation of bone mineralization
Any process that activates or increases the frequency, rate or extent of bone mineralization.
Identifier: GO:0030501
Synonyms: up regulation of bone mineralization; up-regulation of bone mineralization; upregulation of bone mineralization
Parent terms: is a regulation of bone mineralization; is a positive regulation of ossification; is a positive regulation of biomineral tissue development
Regulates: positively regulates bone mineralization
Child terms with annotated genes: positive regulation of bone mineralization involved in bone maturation (3)
